Organism: Canis lupus familiaris
Source: Gene Ontology annotations
Aspect: biological process
Evidence codes: IBA biological aspect of ancestor; IEA electronic annotation

Genes annotated directly (4):
- ETHE1 (ETHE1 persulfide dioxygenase): involved in, IEA; IBA
- GSTK1: involved in, IEA; IBA
- A0A8I3MNN2: involved in, IBA
- GSR (glutathione-disulfide reductase): involved in, IEA; IBA

Genes annotated directly: involved in, IEA (11):
- FMO1 (flavin containing dimethylaniline monoxygenase 1)
- G6PD (glucose-6-phosphate dehydrogenase)
- GGT1 (gamma-glutamyltransferase 1)
- GGT5 (gamma-glutamyltransferase 5)
- GGT7 (gamma-glutamyltransferase 7)
- GSTM3
- GSTO1
- HPGDS (hematopoietic prostaglandin D synthase)
- LOC100856518
- LOC474938
- OPLAH (5-oxoprolinase, ATP-hydrolysing)

Genes annotated directly: involved in, IBA; IEA (22):
A0A8I3MQV8, A0A8I3NVY6, A0A8I3NZE4, A0A8I3NZF8, A0A8I3P4K2, A0A8I3PL19, A0A8I3PNA7, A0A8I3S4W3, GPX1, GSTA4, GSTO2, GSTP1, GSTZ1, HAGH, LOC119867218, LOC476006, LOC479912, LOC481841, LOC610304, TXNRD1, TXNRD2, TXNRD3

Further genes annotated to more specific terms (8):
- SLC1A1 (solute carrier family 1 member 1)
- CNDP2 (carnosine dipeptidase 2)
- MGST2
- GSS
- GCLC (glutamate-cysteine ligase catalytic subunit)
- CHAC1
- GCLM (glutamate-cysteine ligase modifier subunit)
- CHAC2

GO term: glutathione metabolic process
The chemical reactions and pathways involving glutathione, the tripeptide glutamylcysteinylglycine, which acts as a coenzyme for some enzymes and as an antioxidant in the protection of sulfhydryl groups in enzymes and other proteins; it has a specific role in the reduction of hydrogen peroxide (H2O2) and oxidized ascorbate, and it participates in the gamma-glutamyl cycle.
Identifier: GO:0006749
Synonyms: glutathione metabolism
Parent terms: is a modified amino acid metabolic process; is a sulfur compound metabolic process
Child terms with annotated genes: glutathione biosynthetic process (5); glutathione catabolic process (7)
